ZNF136
Homo sapiens, miEAA, miRTarBase mature

microRNAs (29):
hsa-let-7a-3p hsa-let-7b-3p hsa-let-7f-1-3p hsa-let-7f-2-3p hsa-miR-1185-1-3p hsa-miR-1185-2-3p hsa-miR-1276 hsa-miR-181a-5p hsa-miR-181b-5p hsa-miR-181c-5p hsa-miR-181d-5p hsa-miR-2278 hsa-miR-26b-5p hsa-miR-28-3p hsa-miR-300 hsa-miR-3613-3p hsa-miR-3675-3p hsa-miR-381-3p hsa-miR-4666a-3p hsa-miR-4684-5p hsa-miR-4789-5p hsa-miR-520d-5p hsa-miR-524-5p hsa-miR-5680 hsa-miR-5692a
hsa-miR-6508-5p hsa-miR-6771-3p hsa-miR-8067 hsa-miR-98-3p
